microRNA set: GO0035058 nonmotile primary cilium assembly
Species: Mus musculus
Database: miEAA, miRWalk GO mature

microRNAs (5):
mmu-miR-223-3p, mmu-miR-362-5p, mmu-miR-758-3p, mmu-miR-7b-5p, mmu-miR-9-5p
